Gene set: dpy-22
Species: Caenorhabditis elegans
Database: WormEnrichr library Gene Interaction Hubs BioGRID 2018
Set type: interaction partners of the named gene

Genes (15):
- eor-2 (EOR-2)
- efl-1 (E2F/DP family winged-helix DNA-binding domain-containing protein)
- let-756 (Protein let-756)
- let-60 (Ras protein let-60)
- daf-2 (Insulin-like receptor subunit beta;Protein kinase domain-containing protein;receptor protein-tyrosine kinase)
- ark-1 (Ack-related non-receptor tyrosine kinase)
- sos-1 (Son of sevenless homolog)
- sma-6 (Serine/threonine-protein kinase receptor sma-6)
- lin-12 (lin-12/Notch intracellular domain)
- sel-12 (Presenilin sel-12)
- sur-2 (Mediator of RNA polymerase II transcription subunit 23)
- eor-1 (C2H2-type domain-containing protein;Zinc finger protein)
- bar-1 (Beta-catenin/armadillo-related protein 1)
- vab-1 (Ephrin receptor 1)
- ced-10 (Ras-related protein ced-10)
